Organism: Homo sapiens
Source: ChEA3, ReMap ChIP-seq library
Content: genes near the strongest ChIP-seq peaks of the factor, merged over experiments

Putative targets (1445):
PTK6, SRMS, FNDC11, MIR4669, COL9A3, OGFR-AS1, OGFR, TCEA2, SOX18, CRIP2, CRIP1, PPDPF, MRGBP, LAMA5, TEDC1, MIR6813, LAMA5-AS1, RGS19, OPRL1, CELSR2, RNU6-450P, MIR21, HELZ2, RPS21, PARD6B,
PPP1R14B, LINC00592, LINC02874, TBX2, PLCB3, N4BP3, TBX2-AS1, KRT7, LINC02875, SEMA4C, FKBP2, MIR661, LKAAEAR1, PIEZO1, EEF1A2, IRF2BPL, MLPH, LINC00963, KRT8, KRT18, LTBP3, C20orf204, MIR4648, MIR4492, VEGFB,
CABLES2, UPK2, LINC02288, CEBPB, BCL9L, KRT80, CEBPB-AS1, MIR4758, GATA5, GATA3-AS1, GATA3, KRT7-AS, PLEC, NANOS3, MIR126, LINC01273, MIR23A, MIR27A, AGPAT2, DNAJC4, MIR24-2, KRT86, LINC02908, CLIC3, EGFL7,
LINC00677, ABCA2, TNFAIP2, ABHD16B, ZNRD2-DT, ZNRD2, ZNF512B, VGF, TRIM7, UCKL1, PAXX, TNRC18, RHOD, EXOC3L4, FUT7, RN7SL688P, FAM89B, UCKL1-AS1, TPD52L2, LINC01962, LFNG, NRARP, BIRC7, CDH15, C20orf181,
AKT1, GPR137, MIR3196, RBBP8NL, MIR3150BHG, MIR3150B, RMND5B, MIR4653, MIR6757, ZMYND8, RNU6-1238P, MIR6811, PEDS1, PEDS1-UBE2V1, SLC34A3, TRPT1, FOSB, GPR37L1, RN7SL219P, EHBP1L1, ZBTB42, NUDT22, MIR5684, RNF224, ANKRD39,
MIR203A, ANKRD23, NPW, ZNF598, JUNB, SLC22A31, MIR5189, YTHDF1, KIF26A, TBC1D10C, CYSRT1, TUBB4B, LINC01270, NAT16, CLCF1, ZFPM1, LCNL1, OSBPL2, CDC37, TNS2, RNF208, SCYL1, MIR181C, MIR181D, LINC02067,
NHERF2, PDE4A, NPDC1, AP1S1, LINC02138, SSTR5, MIR4429, SSTR5-AS1, TTC6, FOXA1, SLC33A2, PDGFA, SCRT1, ALDOA, PRDX2, SAMD10, PELATON, LINC00659, ERCC1, CXXC5, TRIM41, MALAT1, MIR4638, C1QTNF8, GPT,
HRH3, RECQL4, SLCO4A1, LRRC14, CXXC5-AS1, CARNS1, NIBAN2, PTGDS, BCL3, PRPF6, ENTPD2, MIR647, SYT12, TMEM184A, CDT1, DGAT1, CIMIP2A, CYBA, DPM2, RPUSD1, PPP4C, CHTF18, MIR6088, RNA5SP84, SLC52A2,
MIR1914, CATSPERQ, NDOR1, TMEM203, ZBTB46, PIP5KL1, MIDN, RNASEH2A, GRINA, ATP5F1D, TPRN, SRRT, SLC16A3, MSLNL, GNG13, DIPK1B, LINC02692, CBARP, MIR152, COPZ2, ADSS1, SYNGR3, LRRC24, ACTB, RN7SL473P,
STPG3, MIR6875, MIR6787, RABL6, UFSP1, UNCX, ELF3-AS1, CYB561, CCDC183-AS1, TRIP6, MVD, ALDH3B1, SNAI3-AS1, EEIG1, KCNQ2, MIR1469, STPG3-AS1, CIRBP, TFF1, RN7SL600P, DLX4, LLGL2, FBXL6, MICALL2, NOL3,
DLX3, AHNAK, SP6, ADRM1, NR2F2-AS1, MARCHF9, HES1, CCND1, NELFB, RNU6-497P, TLCD3B, PPP1CA, AGAP2, CDK4, ANKRD9, TNK2-AS1, TOR4A, BMP7, RNU6-446P, C8orf82, EFNA1, MAFK, HSF4, MIR4722, HSPB1,
CA4, MIR8085, NR2F2, PPM1N, SIVA1, IL17C, MIR4257, TSPAN31, HES7, COL6A1, GATA2-AS1, UBE2V1, GATA2, MIR4738, UNK, HAGHL, CCDC78, RNU6-563P, MIR662, ANTKMT, MIR4674, NALT1, PRR25, LIME1, IER5L,
H3-3B, NOTCH1, CALML5, NDUFS8, NFE2L1, SCRN2, LINC00304, ST6GALNAC4, TNK2, GFER, ELF3, NOXO1, SLC2A4RG, RN7SKP239, MIR1181, UNC93B1, ADAMTSL4-AS1, TBX6, RNU6-1313P, METRN, LINC01629, MIR7113, ADAMTSL4, SPRYD3, MYEOV,
LINC01977, TRADD, TSEN54, RIPOR3, CCDC183, ACHE, MIR4691, NEAT1, FOS, PSRC1, FBXL8, CASKIN2, LINC00322, INF2, EPPK1, FSCN1, SSH3, MSLN, CBX4, ALOXE3, CALML3, SAMD11, NCOA3, SAPCD2, PWWP2B,
MIR6883, SLC50A1, MIR6848, CALML3-AS1, GALK1, RN7SL215P, POLD4, CCDC57, FBXL16, ARRB1, TUBB3, KRT19, ARFRP1, AHNAK2, JAG2, ZGPAT, MIR4692, TMEM210, NHERF1, VESTAR, MIR3615, BCAR1, MCL1, MARCHF10, MTSS2,
CERS2, TCIRG1, AGAP2-AS1, RAD9A, LRRC26, YPEL3, TBX1, ZNF771, OVOL1, MIR3621, CDK5, TCFL5, MIR6747, SDC4, APRT, SSNA1, BAD, ANAPC2, RN7SL636P, ESR1, SLC4A2, LINC01348, CSRP1, RN7SL356P, FIBCD1,
NUDT14, PSMG3-AS1, MIR6846, MC1R, ANXA9, OVOL1-AS1, SPDEF, SNORA17A, PER1, LINC01522, ICAM5, GPSM1, IER5, ARAP1, TMEM141, SMPD5, RTN2, CIAO3, STARD10, IER2, STX10, MIR4292, SNORA80C, LBHD2, NSMF,
GRIN2D, RNU6-244P, ZNF839, NXPH4, RPS6KB2, PSMG3, FASTK, RAI1, PITPNC1, ID1, SNHG7, DSCAM-AS1, ITGB2-AS1, MATCAP1, DPM3, KRT15, GNAS-AS1, CIRBP-AS1, MRPL28, VPS72, PIP5K1A, TMUB1, OPLAH, AP5B1, ICAM4,
ATP9A, MDK, MIR7114, RXRA, TFF2, MIR4688, LINC01523, ENTPD8, MISP3, MIR1199, RGS11, KDELR1, MIR3193, CYP27B1, FASN, FIBP, SLC12A9-AS1, IMPDH1, FURIN, PDIA2, ERLN, CTSW, SMIM5, CCDC85B, CLBA1,
ADCK5, CCN5, MIR6740, PPP1R9B, MIR6165, ESRP2, B3GNT9, EEF1G, NGFR, LTBP4, AGAP3, CRABP2, MIR5194, RNU7-181P, ASIC3, CCDC85C, TFAP2C, ANKRD13D, UAP1L1, CLDN9, ADAP1, TNFRSF6B, PALM3, MIR612, MIR124-3,
EFEMP2, DPEP1, BCAS4, CYRIB, LRRC46, CBLC, PLA2G15, LINC02324, PRR15L, MRPL10, LCN12, TMEM121, CHRM4, GP1BB, LINC02298, PREX1, VASP, AJM1, STC2, ST6GALNAC6, ARL8A, ZBTB7B, RN7SL619P, CTU2, TNFRSF12A,
RNF166, SHMT2, TRERNA1, CLDN6, WDR24, ZNF778, CCDC187, PHLDA3, PPP1R16A, KLHL35, RNU6-1209P, SULF2, KCNK15, BRWD1, CIC, MIR326, KCNK15-AS1, VAMP2, CXCR5, LINC01749, PRSS8, MIR1204, ICAM1, IL11, EEF1AKMT3,
PGAP6, BHLHE23, MIR6773, NKILA, PVT1, GRK6, SDC1, MIR6753, TMEM190, SEPTIN1, PRKCG, MIR6080, CFL1, SOCS3, THOC6, DEGS2, FOXH1, IFI30, PSMD12, EXOSC4, PMEPA1, HCFC1R1, PHPT1, LMTK3, LINC01271,
SNAI3, MIR6510, MIR6847, ERLNC1, BRWD1-AS1, ARHGAP27P1-BPTFP1-KPNA2P3, RPS6KB2-AS1, BRAT1, ARHGDIG, MNX1-AS2, MAFA-AS1, TBKBP1, PFN3, WNT11, KCNK4, MOK, GPAA1, JMJD8, EFNA3, LINC01679, MNX1, PNPO, F12, LENEP, MNX1-AS1,
SP2-AS1, LINC01451, SNORD96A, NR4A1, MYADM, CYP2W1, AMZ1, TMEM105, COX19, GAS2L1, MAMDC4, PTGER1, RNU2-13P, LAD1, METTL1, RNU6-384P, TSC2, SAMD14, FBRSL1, NAT9, BRWD1-AS2, MRC2, CHRNA4, UBE2I, SLC38A12,
RNA5SP200, IGF2BP1, ACE, SGCA, NTHL1, DBN1, SMCR2, CBX8, MIR4710, KCNK7, GARIN5B, MIR7155, CCDC88B, AXIN1, EXOC3L1, FOSL1, ITGB2, LHX2, RNA5SP85, COL18A1-AS2, PRR7, MGLL, MPV17L2, SNORD95, PTPRCAP,
CCDC106, RN7SL12P, LRFN4, PRR7-AS1, RPS10P7, TSPAN15, ZBTB7A, RN7SL381P, CASKIN1, PRRT2, MUS81, COL18A1-AS1, EPHB4, DNAJC5, STUB1, ATG16L2, RHBDF1, SLC12A9, VPS9D1-AS1, HDAC11, SPIRE2, LINC01754, HDAC11-AS1, DCTPP1, YIF1B,
LINC02870, RN7SL549P, MPG, CENPB, CDC25B, KCNK6, FAM174C, CPNE7, SLURP1, COL18A1, MIR1208, MIR6785, RASL10A, RN7SL363P, PACSIN3, MOGAT3, EPHA2, COXFA4L2, MAZ, ETNK2, C8G, GRHL2, SPATA2L, TBL3, CDK5RAP3,
ZNF581, ESRP1, CGN, MIR4740, ZNF580, MIR4530, TLCD1, MIR3132, FRMD8, BAHCC1, CHPF, TMEM198, DBP, ZNF710, FANCA, NES, C19orf67, ZNF213-AS1, MESP2, NEK8, PRR19, SPEF1, PAGR1, SPTBN2, MIR6829,
IRX2-DT, FBXW5, MYC, ZFP36, TLE3, ARHGEF10L, TMEM238, E2F4, GNAS, MIR6745, CYC1, MIR4309, ATXN1, IRX2, ABCC3, GREP1, PLEKHG2, CSRNP1, C19orf33, PPP1R13B-DT, ADGRB1, HOOK2, PPP1R13B, KIFC2, INHA,
TPSD1, SLC19A1, RN7SL750P, RHBDL1, FES, MIR3174, ZFTRAF1, NACC2, LINC01730, FLAD1, ZNF276, RAB3A, RPL28, SLCO4A1-AS1, SSBP4, RN7SL236P, SPINK4, PAFAH1B3, C6orf132, PARP10, RNU7-54P, VPS9D1, TNNT2, ZNF784, SPATC1,
HOXC8, SEPTIN5, SNORD4B, ZNF213, ARFGAP2, TMEM250, PPP1R37, WDR97, SHARPIN, CASC11, MIR6815, COX6B2, MIR5093, CORO1B, SNORD42A, TMOD4, MAF1, THEM6, MAST1, SYS1, GEMIN7-AS1, TSKU, NHP2, COL5A1-AS1, DNASE2,
SNAI1, OBSL1, CT62, GATAD2A, MIR212, HIC1, WDR90, MIR132, SIX5, ITPRIPL2, MYO15B, S100A10, SNORD4A, RPS6KA4, PRDX5, TRMT112, BTG2, ANKRD13B, SLC25A45, BTG2-DT, DNAJB8, DM1-AS, GIPC1, NXPH3, TRAF7,
RTBDN, MLST8, NPBWR2, IQCE, KEAP1, SNHG19, BBC3, MIR339, AMIGO2, RHOT2, PCED1B, MIR6765, PAK4, SNORD60, HM13-AS1, RACK1, LINC00111, DMPK, MIR33B, BCAM, MIR6777, HOXC4, MAN1B1-DT, TBX4, SYS1-DBNDD2,
GDF15, LRATD2, MAFA, CACNG4, ERF, GCGR, MAN1B1, INSM1, SHKBP1, PDXK, MLLT11, MVP, SAMD1, FBXL18, GIGYF1, OSBPL7, MIR3189, LINC00974, COL5A1, NKAIN4, MYO18A, CLMB, PLXND1, DEF8, PCAT1,
SARS1, ARFGAP1, OVCA2, CDC42SE1, MIR939, FBXL19-AS1, FBXL19, PHOSPHO1, DUSP1, CATSPERZ, SLC25A25, NAIF1, GABPB2, LINC01220, DLX1, LYPD2, SNORD42B, RNU2-11P, ECH1, CA11, ARRDC2, PIK3R2, BRMS1, GIT1, SPATA20,
SH3BP2, GTF2IRD1, LRRC25, MIR3190, B4GAT1, KDM6B, TRIB1, ZGLP1, CTF1, PPFIA3, RNU6-147P, C19orf73, LINC00316, MIR4505, MIR6794, SLC7A6, PKMYT1, RIN1, MIR6805, EPN3, GRIN1, TMEM94, S1PR5, PRSS36, RHPN1,
RNU6-487P, ARC, RPL23A, BCL7C, ANKRD40, GDPD3, ABHD11, NME4, MESP1, EML2, MCRIP2, C1orf159, ZNF469, RHPN1-AS1, MIR4513, FERMT3, ESRRA, MIR6887, LINC00029, KLF1, CCDC177, SOX13, ZNF865, CBFA2T3, METTL26,
HDDC3, ABHD15, TMEM88, MIR4258, CYP24A1, MIR762, SLC25A29, RAB34, RN7SL836P, NTSR1, AP5S1, EDF1, HOXC-AS1, EML2-AS1, RNA5SP137, TRAF4, RNU6-236P, LTO1, MCRIP1, MIDEAS, LINC02289, CPT1A, RNF151, DPH1, UNC45A,
DNAJB8-AS1, SHANK2, CKS1B, MIR3188, PGS1, CNNM4, LINC01056, SLC6A6, TMC6, CYB5D1, ULK1, GAS8-AS1, SHC1, TP53I13, HEG1, EFNA4, MARK4, CUEDC1, DLX2, LINC01547, ADISSP, BEGAIN, LINC02323, GEMIN7, DLX2-DT,
SLX9, CSK, SREBF1, FOSL2, RPL18, JUND, MIR345, FLNA, CABP4, SPHK2, GIPR, MYADML2, CROCC2, SULT2B1, GPR152, TMPRSS3, ANP32E, MIR4489, BICDL3P, PPP1R27, GRAMD1A, LIN7B, ABCB8, MIR941-5, TMC8,
RNU2-17P, FXYD3, TUT1, RTN4RL1, LINC00686, SNORD15B, MIR941-4, LINC02280, SIX1, KAT8, SNORD118, FXYD1, CACNA1G, NOTUM, PYCR1, ZDHHC7, RHOB, KIAA0513, BFSP2-AS1, HAR1A, MIR196B, HAR1B, MTMR11, MIR941-2, HOXA9,
ADIRF, SNCG, MRPL4, U2AF2, MIR330, SALL4, HOXA10-AS, METTL27, RHOF, ATG9B, VEZF1, FIZ1, SNORA80B, EIF4B, MTA1, BRICD5, ISYNA1, HSF1, SPTSSB, C1orf56, SNORA78, SPC24, TMEM134, CYP1B1-AS1, FENDRR,
MIR642A, MIR6822, BOP1, ASS1, RN7SL265P, MIR1234, LINC01089, SNHG9, ODC1, NTMT1, CACNA1G-AS1, MINDY1, NOC2L, RPS2, MIR6849, HOXC-AS2, PRUNE1, MIR4673, FGFRL1, GNB2, SS18L1, SETD1B, PSMA7, MMRN2, TUFT1,
BICDL2, SACK1A, ZFP36L1, DNPEP, FOXF1, MAN2A2, SHH, EMD, KRT81, KIF22, EEIG2, MAB21L4, LGI4, HOXA10, HRC, LPCAT1, STRN4, POP7, PRPH, LITAF, THSD4, ATOH8, LSM4, GCDH, ATG101,
SRSF1, METTL25B, SERPINE1, FXYD7, NECAB2, GPR84, SNORD15A, ZNF296, RPS3, ISG20L2, TMEM107, SEMA3B, CDR2L, VPS37C, SEMA3B-AS1, RASAL1, NOXA1, KRT13, IL40, FKRP, AIP, ELMO3, LINC02166, EXD3, S100A16,
AGAP11, CEP170B, ELAPOR1, CFAP276, TLNRD1, MIR6872, KLHL17, SP2, HOXC9, SECTM1, RTEL1-TNFRSF6B, PRDM12, SEC14L5, PGP, ATP2A3, CERCAM, TNS3, HSD11B2, RNF223, PFKL, HNRNPL, RCOR1, SIPA1, ZNF524, EMP2,
SNORD68, ADIRF-AS1, SNORA64, GREB1, MIR671, HOXA11-AS, HOXA7, LZTS2, SACK1E, C9orf50, LSM14B, DAGLA, IRF2BP2, WFIKKN1, RNU6-813P, ASPG, PAQR4, YBEY, MCM3AP, LINC01342, IGDCC3, KCNN1, SLC1A5, RTEL1, CA14,
STMN3, SRF, SYNGR4, ZDHHC1, HOXA11, NFIX, TMEM143, NAB2, NEMP1, SAE1, SNORA10, SLC45A3, XBP1, EHD1, IGFBP6, CDC42EP4, FIMP1, TRPM4, ZC3H4, LAMTOR4, KCNH2, SLC26A1, CYTH2, DOC2A, INTS1,
DBNDD1, HOXC5, PGPEP1, ACTG1, HMGN1, MIR4690, RPL13, ISOC2, TROAP, MIR3194, ISL2, MIR589, TUBD1, RPL8, TMEM145, MIR6752, ZNF517, STXBP1, MIR4658, FDX2, RPS6KB1, LYSMD1, AJUBA, ZBTB25, TFAP2A,
PCDH1, KMT5C, SLC16A6, MIR6850, TRAPPC14, ABHD15-AS1, DRC4, MIR6754, MIR365A, CARM1, CFAP161, MIR193B, ZBTB1, MIR4514, REN, PROCA1, MIR9-3, C1QL4, GNGT2, RN7SL513P, MIR554, LMX1B, MILIP, EDN2, NOP53,
LCN10, MAFG, CUL9, RCE1, MBLAC1, MIR615, TSFM, RNU1-134P, ABI3, MIR135A2, DNLZ, MIR192, EGR3, GPRC5A, RNA5SP468, CNOT8, MIR194-2, DECR2, HGH1, CAPG, KRTCAP2, KLK11, MRPS23, SH2D6, LINC02205,
ITGB4, RNU6-758P, SLURP2, LINC01353, DOCK6, TCF25, MMP17, HOXA3, PEX11B, TRIM46, STAC3, MIR200CHG, CDHR2, RN7SL684P, SALRNA1, MIR193BHG, MIR196A2, SAP30BP, SF3B4, STX16, STX16-NPEPL1, EVL, RNA5SP124, CD7, FAXDC2,
RECQL5, DNAJC22, MAPK3, MIR194-2HG, MUC1, MIR200C, ZNF205, SNED1, KREMEN2, RASEF, RNU6-826P, BAIAP3, KLK12, NHSL3, IL17RC, MTA2, TACR2, LINC01843, RELA, RBM38, MIR141, SNORD125, LCN15, PDZD7, TFAP2A-AS1,
LSMEM2, SFXN3, MIR328, KLK10, CDK10, LPIN3, PPL, HBA1, RARG, S100A14, ACBD4, TOP6BL, BCL2L11, MIR629, P2RX2, CSNK1D, HOXB1, PLCD3, SLC46A2, CATSPERG, ZNF584, DMWD, HBQ1, GABRP, ZNF385A,
ERN1, LINC01970, RMDN2-AS1, PRPSAP1, C1QTNF12, MIR92B, KCNMA1, SHISA9, LINC02560, MRPL58, OR2V2, HOXC6, HOXA6, FOXP2, DHRS3, RIPOR1, PLXNC1, RNU6-882P, LINC00482, IL15RA, SMAD6, GPR132, C21orf58, GCNT4, MIR1302-5,
MIR1237, TAF6, CPSF1, OSGIN1, ID2, MED29, CNPY4, MIR1247, RN7SL546P, DIO3OS, S100A2, NOS3, PCNT, MNT, ZNF316, PAF1, PKP1, TONSL, CASZ1, HPCAL1, SNRPD2, QPCTL, PATZ1, LINC01521, GAL3ST3,
C11orf86, NR1H2, SCAANT1, LIX1L-AS1, RNF225, MYO5C, MIR9-3HG, OGFOD2, RHOC, MIR646HG, IQCN, NEBL, GPR146, PTCH1, NEBL-AS1, LINC02130, FBXL15, B3GNT6, PPP1R13L, DIO3

Transcription factor: MBD3 (methyl-CpG binding domain protein 3)
